GO term: type 4 melanocortin receptor binding
Species: Macaca mulatta
Database: Gene Ontology annotations
Description: Binding to a type 4 melanocortin receptor.
Identifier: GO:0031782
Parent terms: is a melanocortin receptor binding
Aspect: molecular function
Evidence codes: IBA biological aspect of ancestor; IEA electronic annotation

Genes annotated directly (2):
- ASIP (agouti signaling protein): enables, IEA
- MRAP (melanocortin 2 receptor accessory protein): enables, IBA; IEA
